# endoplasmic reticulum to Golgi vesicle-mediated transport

Organism: Danio rerio
Source: ZFIN single-gene phenotypes, by affected structure or process
Aspect: biological process

The directed movement of substances from the endoplasmic reticulum (ER) to the Golgi, mediated by COP II vesicles. Small COP II coated vesicles form from the ER and then fuse directly with the cis-Golgi. Larger structures are transported along microtubules to the cis-Golgi.

Genes whose perturbation gives this phenotype (1):
- creb3l2 (cAMP responsive element binding protein 3 like 2): (decreased process quality) creb3l2<m662/m662> (AB) ZDB-PUB-110713-27

Identifier: GO:0006888
Synonyms: anterograde (ER to Golgi) transport; anterograde transport, endoplasmic reticulum to Golgi; anterograde transport, ER to Golgi; anterograde vesicle-mediated transport, endoplasmic reticulum to Golgi; anterograde vesicle-mediated transport, ER to Golgi; endoplasmic reticulum to Golgi transport
Parent terms: is a intracellular transport; is a Golgi vesicle transport
